# mitochondrial calcium ion transport

Organism: Homo sapiens
Source: Harmonizome dataset GO Biological Process Annotations
Set type: biological process
Association: gene-biological process associations from curated gene annotations
Measurement: association by literature curation

The directed movement of calcium ions (Ca2+) into, out of or within a mitochondrion. (Gene Ontology, GO_0006851)

Genes (9):
BHLHA15, MCU, MCUB, MCUR1, MICU1, MICU2, SLC8B1, SMDT1, STOML2

Link: http://amigo.geneontology.org/amigo/term/GO:0006851
